GO term: lymphatic endothelial cell migration
Species: Mus musculus
Database: Gene Ontology annotations
Description: The orderly movement of a lymphatic endothelial cell from one site to another in the wall of a lymphatic vessel.
Identifier: GO:1904977
Parent terms: is a endothelial cell migration; part of lymph vessel morphogenesis
Aspect: biological process
Evidence codes: IEA electronic annotation; ISO sequence orthology; ISS sequence or structural similarity

Genes annotated directly (1):
- Lgals8 (lectin, galactose binding, soluble 8): involved in, ISS; IEA; ISO
